Gene set: PMC7251088-41416 2020 796 MOESM2 ESM.xlsx-Supplementarytable1-IR Signature INSR
Species: Homo sapiens
Database: Enrichr library Rummagene kinases
Study: PMC7251088
Set type: gene sets mined from supplementary tables of open-access papers
Resource: https://rummagene.com/

Genes (140):
ABCA3 EPYC H4C14 IDO1 H4C9 PLK4 MKI67 ADARB2 FCRL3 FABP4 EXOC3L4 MAP7D2 SPIB SLC52A1 RYR3 NEFH NPW CD22 ZNF880 SERPINA9 MEI1 RORB ZYG11A STAG3 YBX2
SOX14 MYBL2 SHOC1 DNAH11 RAD9B BUB1 H4C6 FOXG1 FCRL2 NUSAP1 GCSAM TDRD9 SYCP2 H4C3 ASCL4 H4C11 ARHGAP11A RAD54L MAJIN COL22A1 E2F7 H2BC11 LHX2 UCHL1 KRTAP5-10
MS4A1 CLDN16 SLC52A2 KCNH4 LNPEP TCP11 FCRL5 CRB2 KEL GPC2 LRRIQ1 DNAH17 CR1L SLC51A H2BC13 AMH ASPM H4C5 AJM1 MYO3A H4C13 KCNS1 GPR18 HOXB13 XRCC2
PKMYT1 BRIP1 HOXC9 TRAF2 TOP2A SOHLH1 C8G COL10A1 ZNF541 KLHDC7B H4C12 H4C16 KREMEN2 ACBD7 CR2 CCDC150 H4C15 FOXJ1 EDARADD H4C1 ERCC6L FXYD2 SMC1B ABCA13 H4C4
TTC24 BIRC5 KIAA1549L FAM178B RGS13 BRME1 VPREB3 INSM1 MMP11 IL12RB2 CCL20 H4C2 WDR62 IL17RB ICAM4 GABRQ HASPIN FCER2 CR1 COX6B2 AICDA RIBC2 XKR4 CYP24A1 FCRL1
HOXA5 NTN3 TEDC2 KRTAP5-2 BUB1B KRTAP5-7 HJURP GJB4 RNF212 TCL1A TMEM163 NLRP4 SKA1 FOXM1 H4C8
